Organism: Homo sapiens
Source: Enrichr library Virus-Host PPI P-HIPSTer 2020
Set type: human proteins that interact, or are predicted to interact, with a virus or viral protein
Resource: http://phipster.org/

Genes (15):
- ARHGEF4 (Rho guanine nucleotide exchange factor 4)
- ATM (ATM serine/threonine kinase)
- B2M (beta-2-microglobulin)
- BAG3 (BAG cochaperone 3)
- BRCA1 (BRCA1 DNA repair associated)
- CD8A (CD8 subunit alpha)
- ELAVL1 (ELAV like RNA binding protein 1)
- GRB2 (growth factor receptor bound protein 2)
- PFAS (phosphoribosylformylglycinamidine synthase)
- SRC (SRC proto-oncogene, non-receptor tyrosine kinase)
- STAT1 (signal transducer and activator of transcription 1)
- STAT3 (signal transducer and activator of transcription 3)
- TRIM28 (tripartite motif containing 28)
- VCAM1 (vascular cell adhesion molecule 1)
- VCP (valosin containing protein)

Set: Cowpox virus CPXV094 protein (gene: CPXV094 CDS)
